diabetic nephropathy pathway
Homo sapiens, Rat Genome Database Pathway Ontology annotations

A common complication of diabetes and a leading cause of end stage renal diseases affecting a number of pathways, particularly the thiol and anti-oxidant pathways.

Identifier: PW:0000177
Parent terms: is a kidney disease pathway; is a diabetes complication pathway
Evidence codes: ISO sequence orthology; ISS sequence or structural similarity

Genes annotated directly (2):
- SPP1 (secreted phosphoprotein 1): ISO PMID:16528250
- AKR1B1 (aldo-keto reductase family 1 member B): ISS PMID:9215310
